GO term: oxidoreductase activity, acting on NAD(P)H, heme protein as acceptor
Species: Danio rerio
Database: Gene Ontology annotations
Description: Catalysis of an oxidation-reduction (redox) reaction in which NADH or NADPH acts as a hydrogen or electron donor and reduces a heme protein.
Identifier: GO:0016653
Synonyms: oxidoreductase activity, acting on NADH or NADPH, haem protein as acceptor
Parent terms: is a oxidoreductase activity, acting on NAD(P)H
Child terms with annotated genes: NADPH-hemoprotein reductase activity (1); cytochrome-b5 reductase activity, acting on NAD(P)H (2)
Aspect: molecular function
Evidence codes: IEA electronic annotation; ISS sequence or structural similarity

Genes annotated directly (2):
- ndor1 (NADPH dependent diflavin oxidoreductase 1): enables, ISS
- cyb5r4 (cytochrome b5 reductase 4): enables, IEA

Further genes annotated to more specific terms (2):
- cyb5r2 (cytochrome b5 reductase 2)
- porb (P450 (cytochrome) oxidoreductase b)
